Organism: Homo sapiens
Source: DisGeNET, all sources
Class: Disease or Syndrome

Score 0.3 or more (5):
- UBE3A (ubiquitin protein ligase E3A)
- CDKL5 (cyclin dependent kinase like 5)
- MECP2 (methyl-CpG binding protein 2)
- GABRB3 (gamma-aminobutyric acid type A receptor subunit beta3)
- SNRPN (small nuclear ribonucleoprotein polypeptide N)

Score 0.1 to 0.3 (9):
SNHG14, UBE2K, KCNQ3, PRKN, SLC6A1, SYNGAP1, MUL1, ASXL3, CBLL2

Score below 0.1, mostly text-mined (80):
- SNURF (SNRPN upstream open reading frame)
- OCA2 (OCA2 melanosomal transmembrane protein)
- MKRN3 (makorin ring finger protein 3)
- SLC9A6 (solute carrier family 9 member A6)
- PRNP (prion protein (Kanno blood group))
- GABRG3 (gamma-aminobutyric acid type A receptor subunit gamma3)
- TCF4 (transcription factor 4)
- HERC2 (HECT and RLD domain containing E3 ubiquitin protein ligase 2)
- SNORD116@
- BDNF (brain derived neurotrophic factor)
- DYRK1A (dual specificity tyrosine phosphorylation regulated kinase 1A)
- GABRA5 (gamma-aminobutyric acid type A receptor subunit alpha5)
- HDAC1 (histone deacetylase 1)
- HTC2 (hypertrichosis 2 (generalized, congenital))
- MC1R (melanocortin 1 receptor)
- PVALB (parvalbumin)
- RNF2 (ring finger protein 2)
- UROD (uroporphyrinogen decarboxylase)
- ATP10A (ATPase phospholipid transporting 10A (putative))
- NIPA1 (NIPA magnesium transporter 1)
- STOML3 (stomatin like 3)
- ACTB (actin beta)
- APP (amyloid beta precursor protein)
- CAMK2A (calcium/calmodulin dependent protein kinase II alpha)
- CDKN2C (cyclin dependent kinase inhibitor 2C)
- CFL1 (cofilin 1)
- CREBBP (CREB binding lysine acetyltransferase)
- CYP11A1 (cytochrome P450 family 11 subfamily A member 1)
- DBI (diazepam binding inhibitor, acyl-CoA binding protein)
- DNAH8 (dynein axonemal heavy chain 8)
- EP300 (EP300 lysine acetyltransferase)
- ERBB4 (erb-b2 receptor tyrosine kinase 4)
- ESR1 (estrogen receptor 1)
- FOXG1 (forkhead box G1)
- FMR1 (fragile X messenger ribonucleoprotein 1)
- HDAC2 (histone deacetylase 2)
- HTR1A (5-hydroxytryptamine receptor 1A)
- MEF2C (myocyte enhancer factor 2C)
- MSMB (microseminoprotein beta)
- MST1 (macrophage stimulating 1)
- MTHFR (methylenetetrahydrofolate reductase)
- NDN (necdin, MAGE family member)
- NNAT (neuronatin)
- NR4A2 (nuclear receptor subfamily 4 group A member 2)
- PAFAH1B1 (platelet activating factor acetylhydrolase 1b regulatory subunit 1)
- PSMD4 (proteasome 26S subunit ubiquitin receptor, non-ATPase 4)
- SCG5 (secretogranin V)
- SLC6A3 (solute carrier family 6 member 3)
- TJP1 (tight junction protein 1)
- TOP1 (DNA topoisomerase I)
- TP53 (tumor protein p53)
- UBE2I (ubiquitin conjugating enzyme E2 I)
- MAFK (MAF bZIP transcription factor K)
- CASK (calcium/calmodulin dependent serine protein kinase)
- HERC1 (HECT and RLD domain containing E3 ubiquitin protein ligase family member 1)
- HAP1 (huntingtin associated protein 1)
- COPS2 (COP9 signalosome subunit 2)
- EEF1E1 (eukaryotic translation elongation factor 1 epsilon 1)
- HDAC9 (histone deacetylase 9)
- ZNF197 (zinc finger protein 197)
- ATP8A1 (ATPase phospholipid transporting 8A1)
- CYFIP1 (cytoplasmic FMR1 interacting protein 1)
- NPAP1 (nuclear pore associated protein 1)
- ATRAID (all-trans retinoic acid induced differentiation factor)
- DYM (dymeclin)
- LAMTOR1 (late endosomal/lysosomal adaptor, MAPK and MTOR activator 1)
- CYP26B1 (cytochrome P450 family 26 subfamily B member 1)
- SLC5A7 (solute carrier family 5 member 7)
- NPAS3 (neuronal PAS domain protein 3)
- DERL1 (derlin 1)
- NIPA2 (NIPA magnesium transporter 2)
- TMPRSS13 (transmembrane serine protease 13)
- LMLN (leishmanolysin like peptidase)
- TUBGCP5 (tubulin gamma complex component 5)
- TPPP2 (tubulin polymerization promoting protein family member 2)
- ASPM (assembly factor for spindle microtubules)
- EPHA6 (EPH receptor A6)
- DDI1 (DDI proteasomal shuttling factor 1)
- MIR708 (microRNA 708)
- H3P12 (H3 histone pseudogene 12)

Disease: Angelman Syndrome
UMLS: C0162635
